Organism: Danio rerio
Source: Alliance of Genome Resources disease annotations
Evidence codes: IEA electronic annotation

Associated genes (7):
- c3a.1 (complement C3a, tandem duplicate 1): implicated via orthology, IEA based on C3 (Hsa)
- c3a.2 (complement C3a, tandem duplicate 2): implicated via orthology, IEA based on C3 (Hsa)
- c3a.3 (complement C3a, tandem duplicate 3): implicated via orthology, IEA based on C3 (Hsa)
- c3a.4 (complement C3a, tandem duplicate 4): implicated via orthology, IEA based on C3 (Hsa)
- c3a.6 (complement C3a, tandem duplicate 6): implicated via orthology, IEA based on C3 (Hsa)
- c3b.1 (complement C3b, tandem duplicate 1): implicated via orthology, IEA based on C3 (Hsa)
- c3b.2 (complement C3b, tandem duplicate 2): implicated via orthology, IEA based on C3 (Hsa)

Disease: age related macular degeneration 9
An age related macular degeneration conferred by variation in the C3 gene on chromosome 19p13.
Identifier: DOID:0110021
Synonyms: ARMD9
Parent terms: is a age related macular degeneration
